Organism: Homo sapiens
Source: Harmonizome dataset GO Cellular Component Annotations 2023
Set type: cellular component
Association: gene-cellular component associations from curated gene annotations
Measurement: association by literature curation

Genes (10):
NCOA4, PIK3C3, FTH1, LRRK2, MAP1LC3A, LAMP2, FTL, SQSTM1, CLN3, PLEKHM1

Gene set: autolysosome
A type of secondary lysosome in which a primary lysosome has fused with the outer membrane of an autophagosome. It is involved in the second step of autophagy in which it degrades contents with acidic lysosomal hydrolases. (Gene Ontology, GO_0044754)
Link: http://amigo.geneontology.org/amigo/term/GO:0044754
